# Neoplasms (part 3 of 3)

Organism: Homo sapiens
Source: Harmonizome dataset CTD Gene-Disease Associations
Set type: disease
Association: gene-disease associations by manual literature curation
Measurement: association by literature curation

Genes, continued:
CTRB1, SLCO1A2, SFRP4, HNRNPF, SALL1, PSMD7, GGPS1, SMARCE1, KMO, IL32, CTPS2, GNAZ, CRY2, NME3, ATP8A1, UCN, ATP5MG, KCNAB1, MORF4L2, MARS1, RPS4X, DLST, GRM5, DHRS4, CYP27B1,
NPIPA1, FBLL1, GALNT14, MEIOB, ZNF710, CAMKK2, CBX5, ITIH4, NDUFV2, TNS3, SLC16A10, GABRB2, SLC18A3, TFAP4, CEMIP, SEC14L4, FRAT1, KIF21B, RGS13, MECR, EPDR1, PUM1, CIB1, AGPAT5, GTF2A2,
CHRDL1, CREB3, IFT57, MAP4K3, PRPF18, UBASH3B, DERL2, MYL3, MRPL24, ADAT2, ENSA, MOGAT2, HAUS4, EPC2, PNPT1, PRPF31, QARS, GOLGA3, ELF2, ELF4, SF3B3, PIGQ, HINT3, PTPRH, MRPL1,
CIAPIN1, UBXN1, DYM, EID3, AMY2A, THOC1, ARPC5, LTV1, PCMTD2, CLDN15, HPS3, GJC1, MTCH2, ACSS1, AQP11, SRSF11, SEC14L1, H4C8, OGFRL1, HSPB7, ABHD1, REV1, EPN2, UQCRH, MMP15,
WNT5B, SLC44A1, RAB23, ARRDC4, FLI1, DEGS1, CD200, SEMA6A, SNRPB, SLC35D1, RPS11, TLE1, SERTAD2, DAO, CSDE1, SMC3, GNE, TM7SF2, PCTP, SLC10A2, MAP2K5, GYS2, BMP1, COL7A1, GLI2,
NR0B1, RPS2, CIP2A, LHX5, DND1, MIR210, SAMD5, CCDC106, RSPRY1, ARHGAP27, ALPK3, DOHH, MIR204, SNRNP48, EIF3K, VPS37C, FBXW9, SPOCD1, ZNF467, SPINK4, PVT1, CPED1, PPP2R5D, MAD2L1BP, MYO18A,
COMMD8, SLC7A1, GRIN2C, ALOX15, TRPA1, CCL19, ADH5, SMC1A, SULT1A3, BHLHE41, PYY, RAPGEF2, PLCD1, TRAIP, JARID2, FERMT2, CHRNA1, UBTF, YRDC, RAD51B, SMAD5, GNA14, UBFD1, GABPB1, DDX39A,
PTBP3, INPP5A, ETF1, IDH3B, STK38, JDP2, PGAP2, DUSP16, PLXDC2, EHD4, PDIA5, BAZ1B, CAMK1, OAS2, IQGAP3, NTHL1, ASRGL1, OGFR, B3GAT1, SYT7, DONSON, RDM1, SLC25A32, RASL11A, CDK20,
PKIG, RPS25, LAIR1, LUC7L, DHX15, TBC1D15, EVA1A, DSN1, CERS5, PREX1, H3-3A, FZD3, PHYHD1, DAZAP2, CCNY, KLHL23, DSPP, FARSA, NKD2, HACD2, RBM38, UGGT2, CAB39L, HES2, ABCA7,
ARSG, ARHGEF18, FBXO2, AP1M2, AP1M1, TMT1B, VANGL2, USP25, SPOCK3, WIPI2, SOX7, STK40, U2AF1, RBBP9, AFDN, RAB11FIP1, PTP4A2, HEMK1, VASH1, EID1, OPN3, PBRM1, PNPLA7, RNF144A, TMEM116,
TOR1AIP1, TEX261, TSPAN3, DOK2, IKBIP, MYH1, GPX8, GCHFR, LY96, AQP7, CCN3, CTF1, POLG, MAP3K7, CRIP1, VEGFD, CASP10, THBS2, SLC25A5, ADRB3, G3BP1, FLRT2, GTF2H1, CTSZ, DOCK8,
CHCHD10, KNL1, KPNA3, COL15A1, TMEM140, SLC3A1, CD163, DMGDH, RPL41, TFEC, BCKDHB, FGFBP1, USP7, CHST1, UPK1B, FOXN1, FUBP3, DAPL1, MAML1, ZCCHC14, DNTT, KLHL41, TP53BP1, PAMR1, TM2D3,
RUFY1, PARN, MIR17, NPAS3, TNFRSF10C, RPRD1B, FES, KCNK15, POLM, GALC, DZIP1, EMC8, HIC2, IKZF5, MRPL22, TMEM214, RSPO1, SCGB3A1, DHDH, RASL10A, MMS22L, PIGN, RAB4B, ZBTB14, JAGN1,
IFNLR1, CNOT1, CEP135, ASB3, ASB7, CAPN3, CYP2G1P, CALM2, HLA-B, LPO, CELF4, ADAM15, NDEL1, MOS, COX7A2L, LHX8, USP10, HK3, EED, BPNT2, LIN7C, KIF3C, CDH16, CAMTA1, KAZALD1,
NRARP, HARS1, CCDC6, FBXL5, HSPB2, KANK4, ERP27, CGGBP1, RTN4RL1, CGN, EIF3I, POLE4, NCK2, MPP1, DNAJA3, PCGF5, H2BC14, MFAP5, VEZF1, TRAFD1, NRAP, RUNDC3B, BTK, PLIN3, ANKRD22,
CFL2, AIP, MOB3B, TRMT6, MNAT1, RBMS3, ATG3, EMG1, MIR22, YIPF5, SPATA3, ADAMTS18, LONRF2, KIAA0930, RABL2A, BICDL2, TRIM15, TMCO4, OPN4, TNFRSF9, GLUD1, LTB, MTARC1, PSMD11, HTR1D,
PCM1, CBX7, AQP8, BAIAP2, NPAS2, MAN2B1, MFN1, JMJD1C, SLC28A2, COX15, GPI, IFI44L, KCNB1, ZDHHC2, SELPLG, COX7A1, ASIC2, KIF5B, RPS5, SEC62, PDHA1, ERO1A, ALDH5A1, MMP8, IL10RA,
FBN2, SLC22A12, DAP, SCP2, SYT1, PAQR9, TUBA1C, ARPP19, JAK3, PMM1, MPZL1, ACSM3, ACVRL1, ABCF2, NDUFS4, IL12RB1, S1PR2, GPM6A, SF3B1, PEPD, ABAT, VPS13D, GAS2L1, SERPINB6, FAM149A,
NOTCH4, NFYC, BLOC1S6, USP36, WBP4, DNPEP, MAGOH, CLEC4E, HNRNPM, EMX2, NRM, GATAD2A, ZC3H13, SEH1L, TMEM107, LIG3, ABCA12, ATP6V0D1, AHSA2P, SLC38A10, MYRIP, SDAD1, CENPQ, EPHB4, ABCA3,
FTSJ1, ZFAND6, CHDH, SPEG, IGHM, CELA1, GANAB, TNFAIP1, NOL8, OSBPL8, LYST, RAB1A, BYSL, DOP1B, RCOR1, EIF2B3, LORICRIN, COL10A1, FIGN, FPGS, LRRC8C, ZIC3, SSBP3, MIP, CGNL1,
NLN, RAB3C, SHROOM3, GPR35, PRRC2A, ST6GALNAC4, HBG1, GSDMD, HDDC3, LHX9, PATL1, DENND1A, AMOTL1, SALL4, ANKRD13C-DT, CAMKMT, UBQLN4, ULK4, CSNK1G3, FBXO33, CLPS, MIR181C, ACKR1, ATL3, SLC7A6OS,
PPP1R3D, GRIP1, NUP62CL, POLL, GALNT4, DHRS1, GET3, RNF8, ZC3H7A, PFDN2, MIR20A, SLC2A14, VPS8, YLPM1, GLUD2, VEZT, CCDC116, MEP1A, NCSTN, SLC16A5, SF3A2, TRMT5, DESI1, SLC35A2, RNF181,
CEP83, AHCYL2, SLCO2B1, ENDOG, HP, ESD, ASPA, ALK, METAP2, SLC25A33, IP6K2, PRPH, PGM2L1, NPL, MYO1E, DTNA, RBMX, WNK1, HIBCH, ACOT4, CBFB, LAMA4, SLC18A1, SYT4, TTC23,
GJB6, CDC42EP5, SLC7A6, MOBP, UBA1, LRP6, KLK2, CDYL, RPS21, TMEFF2, WDR3, HDAC7, LCT, APLNR, HIP1, KAZN, CEP170, MIS18A, SAR1B, SLC25A29, DYRK3, FGF4, NDUFB4, SH3GL3, HIRIP3,
CAP1, UVRAG, SMIM3, RAB24, RPL36, PCDH1, SLCO4C1, RBM4, AP3D1, RIPOR2, AIF1L, DUSP11, SPINK5, EGFL7, CUL4B, GUK1, TM6SF2, CALCR, HLA-DRA, SLC9A7, PHTF1, NUTF2, PFKL, PRDX4, DIO3,
MTHFR, APEH, ENDOD1, GTPBP2, VAMP2, SIRT3, ZBTB10, CDC42BPA, NSRP1, MIR1915, DUSP15, PDZD7, LRRC24, YBX2, RNF208, CCDC22, POU6F1, LRRIQ3, SRRM3, TMEM86B, PPP1R37, TMSB15B, HOXD12, NEUROG2, HOTAIR,
PNMA8A, TLE6, LINC00261, HOXC8, DMBX1, GYG2, KL, SAFB, RAPGEF1, LSAMP, SNHG8, MIR99B, UTP25, KCTD9, PHF5A, ALYREF, PAX5, UPK3A, LRRC26, VPS28, CPN2, ELP4, HOXA7, USP12, CYP4X1,
B4GALNT4, RFNG, RNF126, FCHO2, SCML2, TBC1D17, HAGHL, PHKB, TMEM132A, BPIFA1, ARL15, PAQR3, GALNT12, PRKAR1B, IGDCC3, MIS12, RPE, PSTPIP2, XPO6, TOPORS, HOXB5, ACRBP, TXNDC11, DDX54, DHX35,
DDX28, ACTR6, TMEM125, NOC4L, EDEM3, RIPOR1, LSM2, RAI2, ENPP4, FRMD3, RC3H2, PWWP3B, TAB2, ORC5, SH3D19, SMTNL2, AK7, MPHOSPH6, GPR146, HPCA, DCC, SLC6A20, NDE1, DMRT1, AGAP1,
DCPS, OBSL1, PDZRN3, BAP1, PDAP1, MS4A7, CR1L, ATRNL1, CSRNP2, XK, TMEM50B, HOXD1, SLC6A14, CXCR5, HDAC9, CLIC3, ASAP1, PREPL, GNG5, RORB, GOLT1B, USO1, PIK3C2G, FUT4, MYNN,
POPDC3, SPIN4, OTX2, EPHB3, CHD4, CHD7, NMNAT2, COQ7, NAPA, SAXO6, SAMM50, KMT2E, LILRB4, HTT, PLEK, INHBC, SELENOS, RHOBTB2, NUP205, LECT2, GINS3, SRP9, PTS, PAFAH2, TAF15,
TSPAN2, HEYL, BANP, GBP4, RAB27B, CSTA, ARHGAP29, SEMA5A, EDEM1, TM4SF4, CAMP, PASK, PLEC, POLR2A, C6, PSG9, ROCK2, PEX11A, MAGEA12, MAGEA6, MIR654, BTNL8, SLC71A2, CDK18, ALPI,
GPC3, SCN1B, CARHSP1, UBQLN1, LATS2, GCKR, COX6B1, NDUFAB1, ERG, NEIL1, GAR1, ITM2A, EHF, PSMD2, TMX1, CDKAL1, TTLL7, NIP7, DAPP1, TTC39A, HCRTR1, FGD1, DNAJC7, PMPCB, RPS18,
RPS6KC1, PGP, SRP72, BMPR1B, TSPAN12, RAPGEF3, PLCD4, H1-3, INSM1, ZC3H12A, WDR6, TRIM54, NUS1, WDR45, GAB2, NUMB, NXN, PRKX, SURF1, RNF6, GDE1, GNG12, EIF6, TMEM100, GLCE,
DNER, SSBP2, TOX, POLD2, PCMTD1, MIR29A, CHST5, TRAPPC6B, DIAPH2, ALG3, CALCOCO1, KBTBD2, COL9A1, SAMD9, PROK1, LRRK1, GRIN3B, PINX1, CUZD1, ARPC5L, F2RL2, RAB22A, DHX16, CNOT12, GLRX5,
GPR18, CUEDC1, SCGB2A2, WDR75, LRRFIP2, SLC7A4, HS3ST3B1, BCAS3, A1CF, MLKL, TUBD1, GRIK4, POFUT2, PPP4R4, PLA2G10, PRDM8, MZF1, CFAP263, DDX23, NUDT19, EHBP1L1, VPS26A, FOXB1, MGARP, SLC5A11,
HBS1L, SFXN5, MSC, DRAP1, ATP5MK, ZDHHC5, ENOPH1, ADCK5, CEP63, GGNBP2, SIX3, CLDN8, ARF4, TMEM11, PRRT1, PRR7, H2AC20, GDF1, PCDHGC3, MRAP2, MRPS33, CD72, TMPRSS4, CAPN9, FKBP9,
YIPF3, CCL17, HILPDA, WDHD1, ETNK1, TRPV2, HLF, LAMA2, SLC39A2, ARHGAP44, ZFP41, CDH26, HESX1, CHRAC1, ATP6V1E2, H4C12, ECD, SOX30, TPPP, POLR3GL, MIRLET7D, YJU2, PPP1R17, SPRR2B, DNASE1L1,
APOO, CEP72, CROCC, UGT1A3, RPL19, PHACTR2, PTPN14, CHCHD3, ABCB9, TCEAL9, MRPL18, PNPO, NIF3L1, AHCTF1, LARGE1, MTFR1, MAMDC2, SLC13A5, RGS12, ME2, GABRE, LIMS1, SYTL2, CELSR1, PGM2,
SLC25A23, SPINT1, NCK1, IFT80, KISS1R, CDK14, MTA1, NDUFA1, HEXIM1, IFT25, SMARCD2, NUP54, TMEM14A, ZSWIM6, MTMR4, KCNAB2, UIMC1, SEMA3A, ADI1, PLEK2, LAMTOR2, DSTN, EMILIN2, RNF144B, ADRA2C,
SLC4A2, ANTXR2, CHRNA2, ACADSB, GALE, ACTR3, SLC15A2, GAA, AJUBA, ATP6V1D, RPS10, SUMO1, OAF, SRD5A2, ERGIC1, MPDU1, CRCP, AFF3, NTN1, DOCK5, ACSBG1, BLTP3B, ANKMY2, MS4A1, THNSL1,
LMOD1, SNAPC3, CCDC25, UBE2G2, CPA5, TMEM64, MIR183, KDM7A, TFB2M, EXTL1, MIR10B, RAB40C, NUP160, LRRC41, HGFAC, STAB1, MYL12B, TBCK, PRR15L, FAM53B, LST1, DLG2, USP39, VPS35, NUDT21,
SLC25A26, DHX33, PRELID2, ITGB1BP2, MDH1B, GTPBP3, GLRA3, FBXW5, AP2S1, SLC39A3, PAX7, MARCHF6, MRPL57, ATXN2, DDX42, AKR1C4, HAVCR2, AGMAT, ADCK2, SLC5A9, MED28, PDE6D, CFHR1, PIGW, SPSB3,
ATP13A1, GAPVD1, CSTF2T, ST7L, ASPNAT, FKBP10, GBX2, GLIPR2, ABLIM3, GLTP, CTBP1, EPRS1, ULK1, TMCC1, PITPNA, ZHX2, CCNO, PADI4, NSFL1C, CTDSPL, TLN1, NDUFB6, IKZF1, SLC35B1, TOR1B,
CCDC85B, RYBP, PRODH2, NUAK2, PPP1R15B, PITPNM1, TMEM98, CD46, ANXA11, STXBP6, PCBP1, RNF103, SAA4, PGRMC2, KIF5A, JADE1, ACER2, C1QBP, HSD17B3, RPL5, PSMD4, APOH, C1R, SPRY4, LY86,
CLIP1, PPP2R2A, NRCAM, C8B, ADARB1, ATP5F1D, TOMM20, BAAT, GULOP, SLC51A, CFP, SMARCC1, WWP1, MAP6, LRRN3, TMBIM1, GLG1, WDR46, PRKCSH, PKD1, H2AZ2, LRIG3, USPL1, CPAP, CPLX1,
TOMM70, SLC30A2, XCL1, FASTKD4, SEC23A, SEC23B, METRNL, ASF1A, SMN1, ZCCHC7, PLEKHA1, SLC45A3, CDS2, RPS27A, ABR, TAPBP, SEMA4D, IFT81, EPB41L5, PACRG, KRT34, MARK2, STRAP, LRRC1, SNCAIP,
CHIT1, SIAH1, DIS3, FBH1, PTGR2, AEBP2, LYL1, APBB3, AFAP1L2, ARL2BP, HOXD3, MKRN1, LEPROT, EFCAB7, DKK4, VILL, ABHD17A, PRPF6, GSAP, PICK1, PUM2, GEMIN2, KLHL25, NAGLU, HELZ2,
SETD7, SGCG, CHRNA10, ABCA2, SURF6, CNOT6L, NUDT16L1, PARP16, KCNIP4, ETNK2, SH3RF3, GMFG, B3GALNT2, PPWD1, SENP5, ADAMTSL4, SLC39A9, PGAP1, LYVE1, HCCS, PACS1, MYBPC2, UTP15, MIR146B, SRP19,
RAB1B, LSM7, SMAP1, MED20, EIF2AK1, UCK1, TANC2, APC2, FGFRL1, CLEC3B, C1QTNF3, ELOC, TRIP11, PRKRIP1, TAF13, CLDN10, ARVCF, MIR191, CDC42BPG, NKAIN2, FBF1, RHBDL3, ALKBH8, PRAG1, MTIF3,
JSRP1, DNAJC17, GET4, FUT3, ATXN7L3B, TMEM222, LRTM1, DHX32, LGI3, RSPO2, ZDHHC9, SDR9C7, TPRKB, RNF157, GUCA1B, LYRM7, NELFCD, STARD3, SRGAP3, MVB12A, TUBGCP2, NCKIPSD, CSK, NNMT, GLRA1,
FXYD5, PLPP1, ABCF1, PSMC1, ARID1A, ZNF628, MIR211, LRP5L, OXCT2, GTF2A1L, NLRP7, AMY2B, HTR1A, ART3, SLC17A5, RPL12, ADCY2, CITED4, GDI1, SLC25A36, AGPS, CDH22, CAPZA1, SEC14L2, NIT1,
ANP32B, CYP2C18, HIF3A, NAV3, UQCR11, LIMK2, UBR2, NXF1, BANF1, GHRH, PABPN1, SDC3, PLSCR4, CA4, ASPG, IRAK3, HOMER2, AGTRAP, PCOLCE2, P2RY6, PABPC4, OPLAH, SLC1A6, GTF2IRD1, HRH1,
FNBP1, CHST8, PTPMT1, UNC50, CASQ2, LHPP, SLC25A39, NKIRAS1, UBA3, CHST14, CFDP1, NEIL2, SLC75A1, MAD2L2, INF2, TMEM135, SRP54, GTF3C1, POLR3H, KLRG1, RPP40, RHOT2, UBL5, PHC1, APOF,
WASHC3, NEK7, ZHX1, DTWD1, TAF5, ANKRD13C, KANK2, MAN2B2, PRXL2A, HOXD10, ZNF395, KIF1C, XPOT, TET1, RHOH, KMT5A, DHX36, RPP25, DERL1, TERF1, CAMSAP2, GPAA1, CPSF1, PKN1, PMF1,
HAUS7, FLII, NPRL3, KDM6B, KHSRP, PAX2, CPT1C, BICDL1, HYAL2, RTN3, PDIA2, ZFYVE1, ADCYAP1R1, SRSF4, ST8SIA3, DIPK1A, RBBP5, IFT20, POLR2E, CDK8, CENPP, MYT1, GOLPH3, NLK, RBM43,
ARHGAP12, TMEM117, PYROXD2, TMEM40, ACER3, MGAT4B, CNNM2, TGDS, SLA, ANAPC1, KLC1, DOCK9, GRIA4, IGSF1, RNF128, TRIM59, HNRNPD, AQP5, FNDC4, PALMD, SAMHD1, CLK4, HLA-DMA, GRIK5, RBX1,
EEF1B2, INTS6, COQ3, RECQL, BMAL2, TSC22D2, PDLIM4, GPR155, COL4A6, ICA1, FAR1, ARID2, ING1, GLI3, RPL24, TMOD1, ALDH18A1, OPRL1, PSMC6, POLA2, DNM1L, SYK, IL16, MIR19A, RAB33A,
USE1, ELP5, LY6G6D, OCA2, ERH, IGLL1, PYGO1, SARM1, CYP2A7, ABHD17B, OXNAD1, RTN4RL2, ZNF292, INPP5B, KCTD2, SGIP1, EMC4, SLC10A7, CORO2B, WRAP53, C1orf21, SENP3, HAUS6, FSD1, MT1HL1,
BMP8A, SH3BP5L, SPICE1, USP20, RTCB, LRP1B, AGK, MOB3A, LEPROTL1, TRMT11, TREX2, MED26, GRAMD1A, CHRNB4, CYP11B1, SERBP1, LPCAT2, VPS13C, JPT2, HLA-A, ZNF652, SLC38A6, FRYL, CTSF, UBAC1,
RRP9, TPCN1, IGSF3, ITGB7, PCDH19, COL17A1, NPHS2, HKDC1, GLOD4, ETNPPL, KLHL2, POLE3, CUEDC2, CCDC51, MRPS25, NDUFA12, NDUFA13, CSPG5, ACTR1A, RUFY2, H3C1, MED30, CYP20A1, BCAS1, SYTL5,
GPAT4, TRMT10A, EPS15, TAF5L, PITX1, ORMDL2, CLCN4, ERC1, GCC1, GABPA, STK4, ATN1, SH3BGRL2, MICALL2, CILP, DDB1, SERPINA12, ADAMTS4, FMNL2, P3H3, AKAP7, SNRPG, DDX46, PTPRB, FIG4,
CHRD, CCDC92, SMCHD1, PDE1A, SART3, IRAG1, CASP14, PIK3CB, MPDZ, TXNRD3, TAF12, RASD2, TMEM42, ZMYM6, AHNAK2, PDS5B, RIPK4, PANK1, OGA, TTPA, FBLN5, OXT, ABCE1, PDK3, SLC17A6,
PIDD1, DAB1, NUP210, SCLY, TIMP4, CELSR2, WDR26, SLC39A1, SUCLA2, DTX4, LAMA1, OTC, TLR6, SIGMAR1, PTH, ERGIC2, ACSS3, ADAM11, ACTN3, MT-ND2, PABIR2, TRIM6, CDIPT, OSBP2, RAB5C,
ITSN2, WDR47, RIMS3, DNAJC19, SCFD2, MAT2B, ACBD5, ARFGEF1, TWF2, PRRX2, COL22A1, TMEM86A, UBR7, SDSL, ADAM22, EGLN2, KLHL29, CRELD1, ZFP37, MAP3K2, FLOT2, PGGT1B, RAD52, EIF1AY, BHMT2,
DDX27, GLIS2, ABHD14A, ADAMTSL2, SIRT5, COL8A2, OLIG2, FN3K, SCAPER, PPP1R1C, MIR17HG, RHOF, PALB2, TRMT61A, SLC26A3, CDH7, RNF11, EIF2B1, MLH3, P2RY4, SLC4A11, RAB43, CAPN10, MRPL2, UACA,
HAP1, CAPRIN2, PAK1IP1, PRR15, TCF25, NOP16, APOLD1, MRPL30, TTC7B, ASB1, BCCIP, STUB1, MYO5C, SLC37A1, HNRNPL, ALDH3B2, FRAT2, SLFN12L, HRC, HLA-DRB4, CYP4F11, ASB16, CYP21A2, CHMP3, TRIM9,
OTOP1, KBTBD7, MESP1, SUPT4H1, TRAPPC2, SLAIN2, HSD17B14, SPIRE2, ASAP2, EPYC, TMEM259, ZNF385A, ALOX15B, PAOX, FAM117B, RALY, KCTD6, LAG3, SETD1B, EFR3B, IQCB1, BRINP2, KSR1, RCCD1, ARHGAP30,
GFOD2, PPP1R11, CRISP2, SRFBP1, ASPDH, SLFN13, EIF4A3, VBP1, CCDC124, FOXI2, TMEM178A, PPM1F, DPY19L3, TAF1A, DYNLRB2, TYW3, SRPK3, PLEKHA8, FAM149B1, ZNF575, USP9X, MSRA, BMPER, FBXO41, KLF7,
MIR184, AQP2, KCNK2, SF1, PPFIBP1, IL36RN, FGF18, BPTF, JAM2, FLT4, EVL, FCGRT, VAMP1, TPBG, SERPINA10, NDUFS5, SLC12A5, ASIC1, TTC7A, PIM3, ZNF518A, TRIM72, H1-8, KLHL36, CYP2B7P,
TRIM34, DYNLT5, FCHSD1, TG, ALDH1L1, FGF10, ZNF286A, UBASH3A, DNAJA2, SLC39A10, MLLT1, ANO7, MDH1, CHST6, RLF, BHLHA15, UNC5C, PCSK4, CITED1, CRYZL1, EAF1, ARCN1, MOG, CPXM1, ANO10,
VAV1, MARS2, CHST11, DOCK7, MIR155, SNED1, NEDD1, WDR5, TCIRG1, TAGLN3, RARS1, ATP2C1, DDX60, NUP93, RAB40B, NSL1, TMCC3, RNF19A, CLP1, TM9SF2, TSPAN33, PDCD6, WDFY1, IFI16, STARD5,
GNPTAB, GALNT11, KIRREL1, SLC66A1, KCTD1, EYA3, TXNDC17, MYO9B, ANKRD46, TENM4, DDX20, SPEN, TMEM123, MCU, SRP68, LEFTY1, CACNB4, SLC26A11, DNASE2, SLC39A5, FAM3C, LMO1, CLSTN2, CRBN, NXPH3,
TRIM36, CUTC, GIP, ATP6V1H, FOXL2, SEC61G, COX6B2, FAR2, NUBPL, DMXL2, TOM1, MYOCD, METTL1, METTL3, PPP2R2C, CYP4F3, ASB9, TMEM106C, LDB2, RCAN3, MCHR1, ARID1B, PI4KA, BTBD2, PDYN,
USP15, AMH, RGS19, ATP5MF, CISD1, PTPRJ, ZC3HAV1, BCL11A, CHRNB2, TRH, KYAT1, IL2RB, NME2, ALDH1A2, GDAP2, S100Z, CHRNB3, ZNF45, MIR23A, CHST9, SYT3, LDLRAD3, DPH3, HOXA3, PPIE,
GLRB, TTC19, OCIAD1, KCNF1, COX19, SCRN2, DNAJC14, FHDC1, COPS9, RNLS, STK16, SIPA1L3, LPAR2, SLITRK6, GMIP, DNAJB3P, HNRNPUL1, SLC25A21, RTEL1, NOVA2, AAMP, TMEM74, DNTTIP1, ADAMTSL5, LRCH1,
NXPH1, SIK3, SLC26A6, RNF216, RASL10B, DNAJC4, PYCR2, KIZ, VSX2, SCYL1, UBXN6, PACSIN1, SLC18B1, DUSP18, FBXO25, ATP4B, INTS6L, CINP, TMEM192, FOXN4, SPRR2F, ZNF224, FAXDC2, GRAMD4, MIR25,
RPL8, SLC14A1, STAG2, IRX5, SCN8A, KDELR2, MT-CO3, CLEC10A, DENND2D, RSRC1, MTM1, RAPGEF5, WDR18, COL27A1, BCL2L10, SYNPO2, TBX2, HEG1, DNAJC21, PTPA, RBKS, HUNK, C2CD2L, MAP3K3, TSHZ2,
DR1, TPCN2, RPGR, ATP8B2, BET1, SEC13, CACNA1E, IL17RD, OTULINL, SLU7, SUZ12, ARHGEF1, ZBTB4, XPNPEP2, MEP1B, SLC22A17, SMPDL3B, NDUFA10, UTP20, PPIL4, NHSL1, YARS2, SF3B4, CASZ1, SUMO3,
CAPN7, ST6GALNAC5, LRP2, PXN, VKORC1, RPL13, HPSE, IGFL1, LINC00305, SLBP, SCN10A, WDR1, F11, OMD, PRRX1, RASSF4, AMD1, RPL13A, CACNA1H, PAX3, PYCR1, GAS2, TPO, APOC3, UGT1A5,
HOXA10, RAB3GAP2, PPP3CC, ASTN2, ASXL2, NAPEPLD, MARK1, CDH23, LSM6, MTPN, COPS4, SFRP5, MRPL16, SLC22A23, CREB3L2, EME1, DGCR8, DLL3, PSMD5, SPG7, MBOAT1, SLTM, B4GALT5, EXOSC5, SEMA7A,
SIL1, ZBTB1, TNFRSF10D, TICAM1, RNF141, ANGPTL6, DDX50, GNB4, CD109, PLS1, SSPN, OPHN1, HACD3, DCLRE1C, RASSF3, NMNAT1, QTMAN, CCDC34, RAB21, RPL39, UNC45B, CORO1B, SULT1A2, ZBTB44, RNPS1,
C4A, TXNDC5, ZNF207, BPGM, UHMK1, SEPTIN6, SOX6, VPS45, ARFGAP1, OASL, PRRG4, MTMR7, PRR11, RASAL2, GMPR, PPM1K, SOCS6, HIVEP3, GPR88, MAGI2, BATF3, STX12, PDE4C, CHRM3, ZPBP,
BEAN1, ACTL7B, ZSCAN22, MIR16-1, MAGEA9, C14orf132, NXPE2, CCDC102B, UFSP2, KRTAP3-1, DEFA1, LRMDA, ZNF263, MIR361, SKIC2, FHL5, HYKK, FAM162B, TSLIG3B, MDGA2, LGR4, TRIM45, STXBP1, GMPS, CNGB1,
DHX40, EPHA8, CPVL, OCIAD2, WDR48, MRPS18C, TM2D2, ARHGAP25, DUSP22, SMNDC1, MIR134, EN2, DNAH11, LYPLA2, MYO1A, C1D, MIR206, NXT2, EGFLAM, PDE6A, CRTC2, TMEM141, PIGH, CPNE7, CLIP3,
ARHGAP9, TMCO6, FARP2, GNPDA2, GPR87, GDF2, ASB6, NEURL2, CWF19L2, OTOF, UNC5A, TRAPPC3, TMEM139, MTIF2, ZNRF2, POFUT1, SSH1, CENPT, NUDT12, MTERF2, CPNE2, ZDHHC16, RANBP6, ADPRH, METTL8,
PDIK1L, UTF1, CYP11B2, BRIP1, PLAC8, LRP5, MYCBP2, AUH, NUP153, DRD5, SLC27A5, ATP5MC3, ZAP70, HIBADH, OGN, DDR2, RAB4A, ARF6, ST3GAL6, FRY, SIPA1L1, NUP62, EPHA3, GALNS, DDX24,
MRPS12, NIPAL2, DYNC1LI2, H2AJ, SPATS2L, MYBPH, DDX10, PTBP2, C4BPB, CLPTM1L, GEMIN6, RNF146, NTNG1, FEM1B, ITPA, CENPL, NDUFB9, ARHGEF26, MYL4, CDK12, PAEP, YKT6, EBNA1BP2, ARHGEF12, SNAP23,
MED10, OSBPL6, SLC25A45, RAB13, SLC46A3, BNIP1, SEPTIN7, SRR, MIR145, AKAP8, BCAP29, CENPS, SLC25A12, PHKA2, NDUFC2, RNMT, ORC6, CSN3, LYPLAL1, ZMYM5, NAT8B, NIN, GBP3, AKR7A2, GATM,
VSNL1, RPS20, TRPM7, TARDBP, FGF8, DNASE1L3, RPL15, ARPC2, PDE4A, RGN, CHMP1B, ITGA4, LY6G6C, PLA2G2C, CALCOCO2, NCR1, DCTN3, UBE2J2, CST7, TMCC2, MIR132, MEGF8, PPP1R3G, CDC14A, MPP3,
UXT, PARD6A, MSI1, ERLIN2, LEFTY2, PPT2, UBE2F, ARHGEF16, SEMA5B, LAMC3, ARPC1A, TYW2, H2AC4, STRA13, HBA2, TXLNA, ZBTB18, ULBP1, MEX3A, PRR3, CCDC47, SAPCD2, VMO1, ZW10, HDDC2,
TSPAN14, OSGEPL1, TEAD3, SRRT, PHF8, HM13, HOXD9, UGT2B10, TBC1D10A, CNKSR1, TBC1D19, DRC8, EPB41L4A, ACSF3, MRPL39, MRPS23, FNIP2, ZFP62, C1RL, PIP4P2, FITM1, ZBED8, REEP2, BMERB1, RDH16,
PIEZO2, BOLA1, SH3GL1, PGBD5, PTK6, ASPSCR1, MYL6B, IMP4, NUDT3, FREM2, ZBTB46, RWDD4, CYB561D1, ZNF503, PKNOX1, ARHGAP8, SLC22A25, SETDB2, CCDC126, CCDC120, CTNNBL1, WIPF3, ABHD10, STARD7, ASIC4,
CNIH3, SIM1, SHANK3, SLC17A8, TEAD4, SSB, DSE, CCNDBP1, GNL3L, CLEC4D, STK38L, ULK2, NUP98, RFX5, NAE1, NFX1, GRM3, FEM1C, APPBP2, CENPW, HSPBAP1, CHD1L, RNF138, COPZ2, LYNX1,
EIF5B, BATF, GCSH, DCUN1D4, GJB5, EPB41, CCDC68, MREG, TTC39B, SNX9, MUC2, FCGR1A, RCOR3, GGCX, TUBE1, SCARA3, BRCC3, TNFSF13B, MBD3, POLR2F, C1QTNF5, CLSTN1, TLCD4, PES1, DUSP7,
GPR37, AK5, CCKBR, ARRB2, SNAP25, AKR1D1, TMED2, TYRO3, REEP6, NDUFA7, IMPA1, SLC12A3, DPP7, MIR431, MYEOV, SNHG29, DLX6, RIC8A, MIDEAS, ZC3H10, PIANP, MIR629, RANBP17, CRYGC, FAM131A,
MSL3B, TDP2, RPS4Y2, MIR339, AVL9, GHDC, GTPBP10, SETD3, TCP11, H1-9P, DZIP1L, SLC26A10P, ZNF711, FBRSL1, C12orf57, LGSN, ITGA9, CLMP, LRRK2, P2RX5, OAZ1, SCX, RCOR2, APPL2, IPO7,
MGAT1, IRF2BP2, GALNT15, PARPBP, CSTF2, SLC25A22, ECHDC2, CPSF6, KMT2C, RAB3A, CBLC, RAP2A, PCBD1, CEP290, TMTC1, PPP1R9A, PRICKLE2, SCN2A, AKAP10, ZC3H11A, GOLGA2, RPL18, STRN3, ANKRA2, SDCBP2,
KIF5C, BZW2, PHF14, BCL11B, MCFD2, SND1, PPP3CB, CD28, ACBD3, ANXA7, DHRS7, SLC26A2, NSF, C7, ICAM5, GNRH2, RALGAPA2, AIFM3, CD1D, SEPTIN3, DPF2, HOXB13, TTC28, PDCL, SUPV3L1,
TSPAN17, RHBDD3, FCRLA, MAML2, TTC12, ZCCHC12, SLC45A4, KCNN1, GARNL3, XAB2, MKRN2, ESYT3, RABGGTA, RGS18, CSNK1G2, MBOAT2, APBA1, DLG3, VTCN1, SHLD2, ANGPTL7, ACSM2A, KLHL26, XPO4, MED6,
TMEM184B, LUZP1, HLA-DPA1, KLHDC8B, RNF7, TMEM70, PPP4R3A, EBAG9, ELMO3, YOD1, LMAN2, RFXAP, ATG2B, SZRD1, ZRANB1, TMEM59L, ATP13A4, TMEM229B, ARGLU1, HOXC4, POLR2H, STXBP2, RER1, BAZ2A, CCDC127,
EXPH5, SLC41A3, ANAPC10, MRPS31, L3MBTL2, CYP4F8, MCRIP2, SLC25A37, SERPINI1, KCNJ11, DHODH, PFKFB1, GAS5, TLR7, MAP1A, PCSK1, CPLX2, ERF, UBA2, MRPL19, SNCB, PCDH18, SLC29A2, CD99L2, STAMBPL1,
PRSS2, GPR19, ATP6V0A1, PDCL3, NGB, POU3F1, RCC2, ASCL2, STX2, DTNB, MTAP, MID1, NAGK, RPE65, PPP4R3B, ADH1B, CRLS1, RPLP2, KTN1, RAB10, SLMAP, PARP9, FNBP4, RERE, HIP1R,
TBCE, HTR7, TWNK

Link: http://ctdbase.org/detail.go?type=disease&acc=MESH:D009369
